Dendritic_cell (part 1 of 2)
Homo sapiens, Enrichr library Jensen TISSUES

Set type: genes or proteins expressed in a tissue or cell type
Resource: http://tissues.jensenlab.org/

Genes (5660):
TIMM8B, SUPT16H, TUT4, CBFB, CKS2, SH3BP5, GINS2, PTP4A1, PARP12, B3GNT4, FAM107B, PDGFC, SPEN, UCHL3, CFAP97D1, PLEKHG6, GATAD2A, FYN, DAP, UBE2C, ELK3, SLC25A5, DBP, CENPL, KIAA1191,
C1QB, GALNTL5, S100A12, NOTCH3, ESF1, VPS4A, EXOSC7, ZNHIT1, WRAP73, NNT, UBAP2, COL24A1, GTF3C2, DNAJC4, TNFRSF21, PDXDC1, SCAF1, ZDHHC5, TNKS2, FYB1, PRKCI, RANBP2, CDC37, SIGIRR, CCZ1B,
GTF2E2, CCR5, RAB31, TPI1, CHST11, SLC6A17, MRPS12, EIF3A, ABHD18, FGD3, MRPS23, ADCK2, CLSTN1, RUVBL2, ZNF581, UBAC1, SP3, PSMA7, SEMA4D, LSMEM2, CWC22, AP2M1, USP4, RANBP9, OR52K1,
ZDBF2, GSS, STX12, COASY, SNRNP35, MEAF6, AAMP, CEBPD, TAPBPL, C1orf122, CLINT1, RHOT2, NCOR1, ARHGAP10, ECSIT, ARMH3, EBNA1BP2, EVI2A, RINT1, C16orf78, IFFO1, CFB, ABCB9, TECPR1, PARL,
LRRIQ3, PRICKLE2, CCR1, LYSMD4, PFKFB4, TAGLN, MRPS11, POP4, ANP32E, MICOS13, ZBED5, INTS8, GMFB, ACTR10, BRD4, PPP3R1, PIP4K2B, USP12, MCL1, RAP1GAP2, MGLL, TUBB6, NLRX1, PDE6D, CDC20,
CSNK2B, NISCH, TMED5, FBXO8, IRAK4, MRPS25, MTR, TTC1, COPS2, DCTPP1, HBS1L, XPO5, ASIC4, MTRFR, MIPOL1, RPL21, RGS6, NAT16, OXR1, TRIM8, PSMC1, LMTK1, TCF3, SPTBN1, SGSM3,
DCAF6, TSNAX, PYCR1, PLD3, RB1, UVRAG, HMGCL, HEXA, RNF187, TMEM243, CYB561A3, NOL8, TMIE, ABCA5, MRPL28, GALNT11, SPATA31G1, MGAT2, PRDM4, METTL3, NUDT3, CTDNEP1, TPRG1L, KCNT2, GGH,
NLRC5, LYL1, COX7A2, MEF2D, EIF1AX, VEZF1, GNL2, UTP23, PLOD3, TCEAL3, BCCIP, PRPS2, CYB5R4, ATF5, SLC38A2, SELENOS, MYO9B, PRKD2, PPP2R5D, AGPAT2, COX5B, RPL18, FRA10AC1, GSTZ1, UCK2,
FASTKD1, SART3, EOLA1, MAP3K8, KIAA1586, FCER1A, ZHX2, SANBR, FBXL7, MTCH1, CDC16, CIAO2A, PPP3CA, EIF4A2, TRAF7, NT5C1B, DPM2, ADAMTS19, EVL, RGS1, NUP153, MORC2, DOK2, MRPL16, PCNT,
ZEB2, ASCC1, GAS2, EI24, NEK9, STAB2, HK1, ZNF607, RNPEPL1, EEF2, TBC1D10A, ITPA, OAT, PGS1, SEC62, CAMLG, ATP2A2, NSUN2, VKORC1, TMX2, ASCC3, THAP7, SCN3B, LMO4, MED17,
NUP37, ASPH, STK4, AKIRIN1, GPS1, CNOT7, MDH2, POLD1, KLF4, CLEC4A, SON, NDST2, EGFL7, FAM89B, GABARAPL3, SHOC2, PPP2CA, B4GALT1, DDX19B, GSK3A, NDUFB6, OTUD6B, MYRF, NOTCH2, B2M,
ZNF768, HEMK1, CXXC1, CENPB, NREP, HNRNPL, APEH, OAS3, RPP30, MAEA, CENPBD1P, CASP4, DDX56, PTPN1, NT5C2, CNIH1, MAPK9, PHF5A, SAMSN1, MARCHF8, ZNF462, MTERF3, CLK2, XPO7, PPHLN1,
AFF1, CNP, RANBP6, ABHD3, FAAH, MAST3, METTL14, COMMD9, SSU72, LIN54, TBC1D2, KLF13, TENT5A, TARS2, USP25, MFSD1, NEU1, PLEK2, KDM4A, HERC5, MCC, WDR55, FKBP1C, RFXANK, RAC2,
LUC7L2, CNDP2, ZNF605, DBNL, SLC25A22, ACOT8, RP9, NINL, ALG5, KAT8, NELFE, CLTRN, SLC2A1, GOLGA8A, RABGGTB, KPNA6, ZSCAN18, INKA1, STK17B, NDUFB8, RASGRP2, USP39, ASMTL, ZNF281, SASH3,
DNMBP, EML4, NDUFA13, FAU, IL10RA, NOL12, MAGED2, FURIN, PI4KA, CYP27A1, NOA1, DAZAP1, BCL11A, PTPRC, NAA40, SP100, LSM7, CLCN3, NDFIP1, PGRMC1, DIDO1, ARPC2, ARFGEF2, ACLY, BAX,
PLIN3, SMC6, SPINK4, CSF3R, RAPGEF3, CKAP5, IFNGR1, TMEM160, LMNB1, KTN1, MLF2, VCP, PGM2, DNAJB1, CD48, UPF2, RPS3, CYTH2, ISG20, CBX5, DDA1, ANKRD30B, CLEC4F, TJAP1, UBR1,
HDDC2, HCAR2, HMX1, SHKBP1, ERP44, LTN1, GUCD1, PURA, FMR1, SNRPB, PAK2, BTG2, ALDH9A1, CHIC2, APC2, NOSIP, ASNS, TXNIP, PTPRS, ATXN7, RABGAP1, EXOC4, TFAM, EIF3K, RFC4,
TIMM10, MPST, HCK, SERTAD1, ARHGEF4, DPEP2, DDX39A, NRP1, DDIT4, PPM1B, TCOF1, FYCO1, GAPVD1, KARS1, FKBP3, TYW5, RAN, SNX25, VPS13C, CD83, PCDH11X, PROSER2, EHD4, VPS16, SPATS2L,
C1orf87, NDUFB5, RECQL, PRELID1, RBFOX2, ACBD3, IL10RB, SAMD10, DDHD1, ZFP36L2, PLXNB2, FBXO21, RPL6, PJVK, NAIP, ILF3, NDUFA8, GBE1, ATP6V0D1, CCNP, UFSP2, CD38, RPS15A, KANSL2, ZBTB44,
CNPPD1, SERPINF1, PPIF, HSD17B12, TMEM53, SERF1A, CLPTM1, NCLN, TBC1D9, COQ2, CYBA, RUSF1, TBPL1, TMT1A, RBCK1, HLTF, ZMYM2, DYNC1LI2, EEF1D, NMRK1, ANKRD13A, WASHC2A, DUOX2, SMARCE1, CKS1B,
VPS37C, PNKP, CCDC22, DIRC1, RPS4Y1, CLN3, IMP3, SLC25A36, COL28A1, ETV7, ZNF546, ZNF76, CARD11, OTUD4, TPD52, TMEM87A, H2AX, UBE2R2, RPS24, BAHD1, CIMIP2A, TCTN3, MRPL42, CAP1, FLII,
DHX29, SLC7A6OS, DROSHA, RCSD1, YPEL5, FEZ2, HLA-DQA1, ITGB7, UHRF2, MIMS2, UTP6, NKTR, NHP2, PAN2, AZIN2, TKT, WDR13, PUDP, RAB4BP, TM9SF3, ERH, NAA20, C11orf24, CLP1, IMP4,
G3BP1, PLOD1, RIPOR1, LARP4, AUTS2, PSENEN, GCH1, KIAA0319L, TBK1, LAT2, ANP32A, ATP5F1E, TPRKB, HDAC1, ULK1, PRDM15, SPATA9, VARS1, ROMO1, TJP3, SMIM29, KLHL5, CHUK, B4GALT5, ARID1A,
IFI16, NDUFB11, RRN3, FNBP4, ROGDI, HSP90B1, HNRNPA1, DDX17, MPG, AHSA2P, PHYKPL, SEC24B, PTCD3, FOXO3, RASGRP4, LCMT1, COLGALT1, LOC101060037, SPI1, NDUFB4, ATP5F1B, GNA12, AOAH, BCL7C, PRDX1,
PNPLA6, ITGAM, RAB5C, ZNF22, LYPLA1, SREBF2, RIN3, RTCB, SNRNP40, ARHGAP42, RGCC, IGSF5, SLC43A3, PTEN, ARRDC1-AS1, ZNF692, ATP11B, FAF2, MT4, SEMA4B, HCCS, ABCA7, ITIH5, PMVK, GPR18,
ATP5MC3, PSMC5, CAPN15, ADGRE2, C1QBP, GID8, RCOR3, FBXW8, SGSM2, SPTSSA, CTNNB1, CEPT1, PPP1R2, CCT6A, SLC39A1, PTGS2, ERMARD, MARK4, XPO1, PUM1, COPZ1, SART1, SH3RF2, MED13L, EIF4A3,
SELENOF, LRRC8A, MGST1, TSPAN3, NHERF1, RIPOR2, SEPTIN2, TAF9, ADIPOR2, MTDH, CABIN1, DNASE1L3, ARFGEF3, TXN, TAF6, SHD, PACSIN2, CYP2A13, AUP1, ZC3H15, SLA2, SERINC3, CORO7-PAM16, FUCA1, NUP42,
SUSD6, TP53I11, RAD23B, CARHSP1, TANK, LAPTM4A, BNC2, PTBP3, EIF4B, ANKRD24, NASP, DCTN5, RASSF2, DNAJC8, KHDRBS1, PMPCA, TRAPPC4, MON1A, EIF2S3B, SKIC3, SHISA5, DNM1, NONO, CDRT15, SET,
G0S2, RBL2, ZDHHC17, TMEM140, UBE2D3, CD74, EIF5B, RAD52, GRTP1, CDIPT, MCCD1, AC115618, DYNLL1, CAPN12, UBE3A, TPP2, LGALS9, OXCT1, CD27, HMCES, U2AF2, CAPG, DDRGK1, SPATA2L, RGP1,
CTCF, CD1D, PSMG2, KLF10, LRP8, ACAT2, LIMS2, EIF2B5, APRT, ZBED1, TAOK3, ZNF266, NAMPT, CAMTA1, SEL1L3, CHST15, INPP4A, PLEKHM1, DDIT3, GAA, PLEKHA7, LEPROT, CKLF, DNAJC11, HRAS,
GAB3, FN3KRP, CARD14, SMC1A, ZNF181, AHR, TOR1A, SLC25A32, ARFGAP3, PRPSAP1, A1CF, PYCARD, SHC1, ANKMY2, PANK3, GRINA, PPP1R8, SNX10, PABPN1, FGL2, SCARB1, TTYH2, SLC2A6, ZFAND1, CLASP2,
FHIT, MCTS1, ATF4, TMEM80, DMGDH, MISO1, FOXP1, VDAC3, RALGDS, SRSF2, TFRC, HSPA1A, AHSA1, TLK2, WIPF1, KDM5D, MIB1, BLTP3B, ADAR, UHMK1, VCAN, DDX27, WDR47, SUZ12, LMBR1L,
KLK9, NUP107, WNK2, C9orf78, NCSTN, PA2G4, NUP50, ETV3, SUN1, MRPL12, CD109, ZNF706, MAP1S, MIA3, HSPA5, SLC38A10, ESYT2, ZNRF2, CD72, ZNF485, CASP9, BCAP31, EPRS1, CIRBP, MIS18BP1,
AADAT, P4HTM, H3-5, BABAM1, AK5, TMEM150A, GSPT1, OXSR1, SBF2, UGP2, ZNF45, CORO1A, SLC66A2, DNAJA3, THOC2, CCDC73, FAT4, IPO7, CRLF3, H2AZ2, CAPRIN1, WDR54, RBBP8NL, NKIRAS2, LIN28B,
SGK1, TRAFD1, CXCR4, TTC39A, PPP1CB, SEL1L, NFYC, IDS, PLPP7, MTIF3, USP14, ANKHD1, VPS52, MSL3, TAF1C, MED15, TUT1, HSPB1, GRN, RAP1GDS1, PMEPA1, UXT, ZNF385A, CNOT1, BECN1,
RXRB, SS18L2, SLC61A1, DMAC2, PRADC1, LMAN2, DYNC2I2, SEC16B, AP3B1, DDT, FZD2, RSPH10B2, UFL1, TUSC2, TERF2IP, RICTOR, FBXW7, MAPKAPK3, ERAL1, FBL, CHD3, SRPK2, CYTH4, PCIF1, CTSH,
C2CD5, TMCO1, CRYZ, EIF3B, PLS3, COMMD3, FDFT1, TET3, WDR1, BIVM, TPM2, CLNK, SUMO1, WARS1, CD55, CHURC1-FNTB, ZNF185, CZIB, IL4I1, MYO18A, DAD1, MSH6, ATF1, MRPL20, PTPN7,
RBBP7, CENPH, GMPS, PDCD6, KCNAB2, CD4, SRP72, POLDIP3, S100A8, LTA4H, ALDH18A1, NAE1, ADIPOR1, CCNG2, ADO, SP140, MAD2L2, GPBP1, LRR1, PIM1, PPIP5K2, RING1, LIPE, MAP4K1, SUCO,
PDCD4, PCGF3, NMT1, CSF1R, ABCD3, PSME4, GET4, UBE2N, KCNG4, BROX, VPS4B, HDAC7, TIMCC, TFDP2, ZNF91, UTP4, AKR1E2, MAP1LC3B, TOMM7, MFN1, ZNF32, HSPA6, NFKBIE, DEDD2, LDB2,
IFI30, CCDC18, LIPM, MPHOSPH6, UBXN11, ACAD9, PFKP, SIRT2, SCRN1, MYB, CCDC59, TLR1, NBAS, GSE1, ZNF292, ATG12, STAT3, FLYWCH2, CD320, SH2B2, DDHD2, MAGED1, NDUFS8, DNM2, GNG5B,
PJA2, HLA-DMA, SELL, ANAPC7, RIGI, PRKAR1A, ADSL, RAC1, ITFG1, TMEM70, EBAG9, TRAPPC2L, NOC3L, SIDT1, S100A11, TIAL1, LSM12, USP7, CAPZB, INPP5E, MGST3, MICU1, TTN, ATP6V1H, NDUFV1,
POP5, WTAP, BCL7B, MYO9A, FUT7, SNX22, YDJC, SLC44A3, MCM5, PIK3CD, CARMIL2, BBLN, FAM50A, KATNA1, CMTM3, ZBED10P, ISCU, PRPF8, SNHG32, FXN, GLO1, FMNL1, TP53I13, SRRT, DHRS4,
TPD52L2, SMARCA2, TRABD, NDUFAB1, STX8, CUTA, SZRD1, ZFP69, H2AC21, SERBP1, NOP53, STAG1, TSR3, TRMT1, LSM10, MED16, PRUNE1, SLC25A3, MGAT1, EFTUD2, TUBB, UBXN1, BTF3L4, MUC3A, ABHD1,
RHBDD3, GGA3, BCKDHA, CD52, RPS11, OPTN, PLPPR2, FIG4, FBXO34, RNF31, H1-10, ARPC3, UQCRQ, SUCLG1, CFAP300, EIF2AK3, IPO13, RARRES2, SPNS2, SLC39A10, SCFD1, ENGASE, MAGEH1, PNPT1, ARF4,
HEXIM1, ITGA5, GDI1, CMPK1, RPS23, BPTF, TAFA4, PDS5A, TM9SF2, VIM, EHMT2, PIK3R1, MED4, PSMB8, RMND5A, BOD1L1, BTN3A2, MALT1, JSRP1, IRF2BP1, EFCAB14, RUBCN, PLIN2, CBX7, METAP1,
TPM4, VPS26B, PGGHG, C5AR1, ARL4C, GOLM2, FBXL3, HIGD1A, CCNDBP1, RPL28, TMTC3, PPP2R3A, SAMD9, SF1, EDF1, PAFAH2, MYCBP2, ALG6, TRAF3IP3, ZNF547, ACAA1, DUSP22, CBX2, F11R, HMGA1,
CYGB, MED13, SARNP, ING3, SIRT3, PSEN1, SNAPC5, SYT14, SBNO1, MAP2K2, C9orf85, HMX3, PPP2R3C, EXOSC10, PPID, PFDN4, GALC, ATP6V1G1, DNAJC3, CHAMP1, PSMB3, LSS, MRPL40, B3GALT4, CPT1B,
PPP1R14A, MMGT1, LMAN2L, GNA14, CCDC71, JOSD1, NCOA4, GATAD2B, CCDC120, KHDC4, RPL36A, NCK2, LOXL3, GNG7, SYCP3, IRX3, SLC28A1, DNAJC10, EGFLAM, HCFC1, FCGR2A, DGCR2, SUN2, ARHGAP1, MPC1,
NADK, ASB8, MRPS14, HVCN1, ZFAND6, VCPKMT, CCNL1, ZBTB48, CYB5B, P2RX5, LYSMD2, KDM3A, NECAP2, SOX4, AGO2, CD86, JPT2, MKRN1, ZNF419, EIF4G2, KDM4B, PSMD8, CCDC50, PIANP, NUTM2F,
RAB2A, EPS8L2, ZNF791, DYRK1A, P4HA1, OCSTAMP, LRRC7, XRCC6, VPS39, AP3M1, ZNF823, GALT, ADAM19, NME1-NME2, MRPL39, DHX38, USP34, RAB27A, FEN1, CTSS, NOLC1, TMEM41B, RBM12, DDX55, STARD7,
E2F3, MYDGF, DNAAF5, TMEM109, KATNIP, UFM1, CELF2, DYDC1, SYTL1, H2AC25, MRPL58, ADH5, TNIP2, ID2, SCAF8, MAP2K1, GOLPH3L, ARHGEF6, B4GALT4, RWDD3, CTNND1, KLF2, WDR11, RBM25, PRDX2,
PSMB4, RABL3, PTS, HRNR, SYNE2, GRAMD4, SLC11A2, MTHFD2, CNPY2, TRIP4, JUNB, MBNL2, MTHFS, C1orf198, VPS37B, TGFBI, PACS1, NIF3L1, ATP6V0A1, TMEM63A, NDRG2, ISCA2, DIAPH2, SLC38A1, GANC,
HMG20A, UBR3, INPP5F, MDH1, WSB2, CBX1, TOR3A, LPIN1, ACAA2, TIRAP, LRRFIP1, DYNC1I2, GRPEL2, SPG21, PRRC2C, DNAJC24, TIMMDC1, ATG4C, CD302, TCF20, SEH1L, NET1, REV1, CRELD2, C5orf15,
SUMF1, SENP3, IMMP2L, RAD21, PRCC, LBX2, CAPZA2, RNF6, RNF4, CD68, PPP2CB, TOLLIP, SAE1, ASL, BTBD6, APOL1, ZNF629, GABARAP, GGPS1, RAB11A, RNPEP, TRADD, SCD5, AGPAT5, CDC42BPA,
WDR77, ACAP2, ERCC1, CELF1, FSTL5, RBM10, SCOC, TBXAS1, MTPN, FAAP100, ARHGAP21, TBKBP1, EXOSC9, TMEM8B, BTN2A2, BCKDK, ADK, HAT1, COPS6, NUP43, ERCC5, NFE2L1, RBPJ, RPL24, CD163,
ABCD4, ZCCHC10, FTO, USP48, SPNS1, AZGP1, INTS13, EVI2B, ERAP2, CHLSN, DDB2, MTCP1, DUSP7, DAB1, ZNF428, BET1, MICAL2, ARL6IP4, FTSJ1, CAPN2, SAP30L, SAP30BP, DNAJA1, SLC15A3, HINT1,
GNPDA1, TYK2, COL18A1, MARCHF2, ATP2B1, CEP19, GYG1, GGCX, METTL13, PNO1, EZR, GPATCH8, TMEM260, ATG3, LCN8, SETD2, SBNO2, LRP11, ATP5PF, CDK19, RBMS3, SPRED1, MKNK1, UQCRC2, PRMT2,
PTK2, TSC2, CTR9, MRPL57, NSD2, RUNX3, LUZP1, TMEM115, ZBTB22, MMS19, BBC3, ENY2, ZFP36L1, TFEB, CCT2, MBD4, SECISBP2, INTS6, DUS1L, FAM53B, ATRIP, SH3KBP1, MAPK1, PKHD1L1, FAM81B,
GCA, MRPL50, TXNDC15, SFXN3, PIH1D1, RELA, EBP, ZNF594, RPL27, SNW1, BAG1, LCK, LRRK2, JCAD, SLC2A3, MRPL2, PBX3, THUMPD1, SLC7A11, KXD1, FHL1, ITCH, TEDC1, MRPL15, ANKRD31,
CEBPG, SPG11, MAPRE2, POGZ, IL18R1, ZFR, TRIM13, POU2AF1, SPDYA, ANAPC15, COG8, NPC2, TGM7, MFSD2A, C14orf119, RABEPK, MBD3, VPS13D, PLAAT4, SMARCC1, CRIP1, PITPNB, PSMC3, STARD3NL, SECTM1,
KEAP1, WASHC4, GINM1, EDEM1, MAP3K12, MMP19, COPS5, RMDN1, HERPUD1, OXA1L, WDR75, RGS18, PNPO, TGIF2, SYNCRIP, CSTA, SMAD2, SLA, TNFRSF1B, OSBPL11, ENOPH1, UIMC1, RREB1, CFAP20, COX6C,
TOMM40, PSIP1, SERPINA1, MRPS18B, CERKL, VAMP4, C1D, RCHY1, TXN2, PEX5, RAB1B, CRTAC1, PTOV1, STEAP3, CFAP36, CCDC92, C11ORF48, ATP5PB, TPP1, BAK1, GFUS, DYNLT2, RNASE6, DXO, NDUFA5,
ATP5PO, MRPS5, TMX4, SLC39A4, WDR17, PPM1K, CHMP4B, RRS1, SCO2, DUSP14, RPS3A, ISG15, CTDSP1, KDELR2, TMEM18, GOLPH3, COG1, FKBP15, HCAR1, SERHL2, TNRC6A, NFATC2IP, ISCA1, G3BP2, BIRC2,
IFI44, FKBP1A, FBXO9, SEC63, WWP1, KCNS1, SLC75A1, NDUFAF5, ACAD10, GPX7, ARVCF, MAPRE1, SS18, EXOC1, PDIA6, GRIPAP1, FGR, SLC3A2, FAM229B, RPL34, MYO18B, PRDX5, ABLIM1, SH3BGRL, MYH9,
SPTLC2, ERCC3, TIMM23B, MANF, LGMN, PNISR, TCF4, NADK2, NFKBIA, C2orf42, PDCD10, MRPL47, ALKBH1, PSMD1, NT5C, AP1S2, DMXL1, DNAJB6, RIMS1, DPY30, PIP4P1, DTD2, S100A5, MISP, CIB2,
NCF4, PHLDB2, MAT2A, RPL26L1, DCTN1, DGKE, NDUFB1, RCC1L, EIF4ENIF1, CCDC117, CLCN7, KLF6, DIAPH1, RAF1, MRPL34, RECQL5, NARS1, VIRMA, AKR1A1, PRKACA, LASP1, HSPA8, ZNHIT6, TRAPPC6A, CDKN1A,
CELF3, MPV17L2, AKNA, EME2, SCAMP5, CD33, NELFB, LAMTOR2, PDAP1, EXOC2, SRRM2, MAP10, RAB14, GSPT2, PBX2, ZBTB20, SLC35A4, RNF135, KCTD7, CORO1C, CERK, FADS2, SCLT1, REXO2, RSPH4A,
TBC1D10C, TSEN34, SSR2, RABL6, NCK1, ZBTB38, UBE2Z, SRSF3, FAM149B1, PRP4K, DHTKD1, UPF1, ARID5B, RHOF, MRPS34, KDM1B, EFCAB13, DNAJC9, PGBD2, TMSB4X, EIPR1, CDKN2D, TLE4, EFHD2, TMEM97,
FAM111A, TTBK1, GLA, ZFYVE16, PREPL, PSMB9, MAN1B1, TMEM128, RPL38, EXOSC8, SEC24A, RNASEK-C17orf49, TIMM13, PRPF38B, C1QA, YWHAE, SDHD, FUT8, CETN2, UBL4A, BTN3A3, HAX1, FBXW4, REEP5, TENT5C,
CALHM6, CLPX, AQP3, MTIF2, TCTA, SCO1, INSIG1, IER5, ATP1B3, USP11, UBL3, TRPM2, NFYB, MNMIP1, TMEM218, LAMP1, FAM20B, MADD, LDHA, GAK, ARMC1, KIAA1958, ARF1, UTP14C, GPD1L,
KHSRP, FAM117A, DUSP3, MTOR, EGR1, RETSAT, MTRR, TICAM2, METAP2, GFER, TP53BP2, PCDH12, MARCHF4, GPX3, RBM8A, MTMR2, FNBP1, VAMP7, SERPINB12, HLA-DRA, TTC14, SCAND3, TOB1, PHF20, FBXO16,
ZNHIT3, DCXR, TIGD4, CLEC7A, MICAL1, ARL6IP5, ABL1, AKAP17A, MAN1A1, PIN4, RAB3IL1, IFI6, BID, ARHGEF3, SMNDC1, IK, CUX2, IMMT, CHTOP, ARRB2, PHKG2, PLP2, SOS1, IARS2, EIF3F,
CAPS2, CARMIL3, GNPTG, BBX, KPNB1, PCDH10, MYLIP, OAZ2, DPM1, PPP2R5A, ZNF687, MRPL52, KYNU, FBXO5, CEACAM19, PP2D1, RSPO2, MFRP, DUSP1, NUCB1, DAZAP2, STRAP, RALBP1, LARP4B, UBB,
STEEP1, CHP1, NEK7, SRSF5, RBM3, PLPP5, NAT9, MICB, TUT7, NPRL2, ZC3H14, MFN2, CRY2, PGRMC2, GOT1, SLIRP, FBXO41, TRIM7, MEPCE, NR2C2, PCF11, TP53INP2, RHEB, ZNF563, CEP128,
PRPS1, FAHD2B, IKBKG, PRKACB, ZNF395, DUS2, SMAP2, CCNL2, C2orf69, GDPD1, ZNF641, SF3B5, SUGT1, IL4R, ARL3, NSA2, H2BC12, NDUFA6, SMN1, MAST2, FBXW2, SRPK3, PSME2, RNASEH1, AMIGO2,
F8A2, POFUT3, BSG, SLC38A11, NDE1, RPA1, ZFYVE26, GPR153, SEM1, RNF126, FBXL14, SLC7A6, COPS4, ARPC5, PTK2B, CHRNB2, GUSB, SUPV3L1, RHOB, FLNA, MLX, TGOLN2, RBM42, PNRC2, IWS1,
CUL5, PRPF6, MYCBP, CXXC5, LRIG1, NRBP2, AARS1, CFD, BMP6, CASZ1, AHCYL1, RNF145, MAT2B, NSMCE4A, PSMD9, ERV3-1, HPF1, IRF2, REM1, SHMT2, TAF7, APPL1, YY1AP1, MLH1, DTX4,
KRR1, CHAF1A, DOCK2, PLCD1, CKAP4, EIF2AK2, SNRNP200, DGAT2L6, PABPC4, CYRIA, MRPS35, ARMCX6, P2RY6, SEMA3C, SUDS3, NADSYN1, ATP2B4, TNFAIP3, RUFY3, LHFPL6, PIKFYVE, PLEKHO2, CSTPP1, AP1B1, UTP14A,
TNKS, PCDHGC4, TIGD7, EOMES, FBH1, SMPD4, STX4, PSAP, NDUFB3, SLC27A3, CBR1, PRR13, TMEM163, MBP, ALDH6A1, B3GLCT, ATP6V1B2, ATP6AP1, YTHDF2, MYO5A, DRC2, RHOC, CTNNBL1, NPPA, KCMF1,
PYROXD1, AHNAK, SUPT6H, DAW1, TCEAL1, RAE1, ERLEC1, EIF3G, PPM1F, PPP1R16B, SLC33A1, CYSTM1, SCT, IFT57, DSE, BRD7, PPP4R3A, FES, CHMP4A, ZNF562, MLKL, ATP13A3, JMJD1C, JTB, UCP2,
PKN2, NAAA, ANKS1A, PSMD11, AFF3, TAF2, WAPL, TBL2, REG3G, KIF3B, RAB13, RHOT1, MBL2, CCT4, RAB22A, FCHO1, CSNK1E, ST3GAL2, CSNK1D, STX17, OGFOD2, SMC5, MNT, ITPRIP, SH2B3,
RTF1, PLSCR3, ZFC3H1, NKG7, TBC1D8, ATG101, BCS1L, PPCDC, ARMCX3, HSDL2, FOLR2, YWHAB, NSFL1C, MAP3K4, VGLL4, CREG1, HNRNPUL2, VBP1, PIM3, METTL21A, CUL4A, AHI1, NCOR2, UGCG, ADAMTS3,
TNRC6B, CMC2, BEND5, IPO4, ANGEL1, SLC35E2A, NDUFB2, GOLGA5, POLR2G, RPS8, DNAJC7, USP9X, BTAF1, PPM1J, TATDN1, CMTM7, NMI, PTGER4, PARP10, PAG1, RBM26, CUBN, GRM4, TLE3, IRAG2,
EXOC3L2, ARHGAP27, HNRNPA2B1, VDAC2, PDCL3, WDR37, TMEM208, RNF103, EPM2AIP1, ATP6AP2, GABARAPL2, PFDN6, OSTF1, SLC30A8, COL16A1, EEF1E1, SEPTIN6, ADGRE5, ESPN, MON2, RAB1A, C14orf39, TMEM44, NARF, GADD45B,
EIF1AY, ERF, ZCCHC8, RNPS1, ALOX5, MUC19, DGKA, RAPGEF2, ITGAV, ANP32B, RAB11FIP5, NUP85, EIF2B1, LHFPL2, MAFF, IARS1, UBTF, AP5S1, MYH7B, FOXJ3, SIRT1, IL6R, EIF3H, MZB1, DDX21,
MTF2, PARVB, CES2, GATD3, RPLP1, YEATS4, SLC35B1, GBA2, BRD2, MPV17, CDK11A, RBM7, GRK2, AGA, FGD1, RABEP2, AP1G2, EIF3M, ZNF148, NCKAP1L, CPNE1, DOCK11, PLXNC1, CHCHD7, XPOT,
TNFRSF17, MICU2, TWF2, SEC24C, ARFRP1, TYROBP, TSC1, TRIP6, MBNL1, XPC, VAMP2, ZSWIM8, RHOA, SEC61G, SAMD11, MYOF, SLC26A9, ZNF7, WIPF2, AZIN1, PELP1, AIDA, NUMB, ERBIN, PRSS48,
CTPS1, LRP10, CACNA2D3, CPN2, NDUFS7, ANKRD20A1, MBTPS1, CYLD, ESCO2, AKIRIN2, U2SURP, SPATA20, BEX3, CAT, NOL4L, HEXB, HEMGN, UCMA, HSPA13, OS9, CERS6, SPCS1, UBL7, NECAB1, RSU1,
WDR45, PCBP1, FIP1L1, ASAH1, GAS6, RASAL3, RSF1, POLR2J, CCND2, TCIRG1, VNN2, IKZF1, ALG3, SOD1, AIMP1, QKI, GSTP1, DPP8, ANAPC2, GALNT7, TMEM184C, SNRPD3, NDUFC1, ZC3H4, NUF2,
RGS22, C1orf162, COX5A, JUND, BTN3A1, DESI2, TM2D1, KLC1, RSPH10B, COX7C, CPNE3, SELENOT, UBP1, NUDT4, APP, COQ5, CSDE1, FOSB, CDK5, ZNF624, ZNF511, DAXX, YTHDF1, CUEDC1, YIPF3,
DNASE1L1, ETFA, HMOX2, PAK4, BIN1, SLC35E2B, OR5T3, DUSP12, TRAK1, KIAA0513, LRP1, UQCRB, RTN4, RAB6A, CHST2, PRKG1, RPS27L, TBC1D17, PRKCB, AK2, TMBIM6, DNMT1, LDOC1, SSRP1, ADCK5,
CHCT1, TARS1, ARF5, UFC1, ZCCHC24, SDCBP, AP4B1, GGNBP2, WDR7, CCDC9, PTK7, CD19, HDLBP, TFE3, FAH, TOP2B, UQCRC1, ADM, PTPRA, LIPA, COTL1, ZFAND3, PSMB7, JAK2, MTARC1,
IFT80, CLIC1, PPP1R12A, NOP2, ORMDL2, C22orf39, ELMO1, MCM3, TIMM17A, CARM1, TMEM131, COX7B, TARBP1, DCTN2, MSL1, TMEM248, FBXO45, MAPK8IP3, CPTP, ZNF786, FLOT1, SYVN1, GNB1, NUP93, PICALM,
DOHH, PRKAG1, CES1, MRPL19, EIF4A1, CCNY, SUMO4, FPR1, EIF2S1, NGLY1, DHRS7, CLPP, NSRP1, VMA22, S100A10, GAB4, LYSMD1, NBR1, NOL7, NAGK, FCHSD2, FAM156A, NOTCH2NLA, COG3, RALY,
UNC13C, LSM4, NXF1, DACH1, SLC16A3, ABCC1, PYGO2, DDX41, ZBTB9, BNIP2, NIBAN1, TMX3, ATOH8, EDIL3, ITIH2, RPS21, ADAMTSL3, MAFB, ACTR5, PTGR1, COPB2, GNAI2, GRB7, GPR65, UTP11,
H2AZ1, SLC15A4, TFEC, CCDC90B, RPL10, UBE2L3, NDUFA7, NBN, TMEM59L, ETF1, EBPL, GSAP, GPC5, BICD2, FAM162B, DNTTIP2, FSCN1, IL2RG, ITPK1, PLCXD1, S100A4, GMIP, MAN1A2, TSPAN13, HDAC2,
ISG20L2, CSMD3, NUMBL, ELAVL3, NKAP, SHARPIN, ADSS2, HLA-F, DR1, PPM1D, RANGRF, RPS19BP1, ACTN1, CNST, NCKIPSD, TM2D3, LAS1L, USE1, NAMPTP1, HLA-DRB1, THEMIS2, ATP5MJ, LYST, HS6ST2, RNF38,
OCIAD1, RAB38, CYB5R1, LMOD3, CPQ, CCL4, CSRNP1, CCDC25, FKBP11, SDR39U1, CNGB3, NAALADL2, HTT, RILPL2, NGDN, RSPH1, MAP3K7, NAA15, ABCC10, ELP3, COMMD10, PNN, SCYL2, SEPTIN7, ASAP2,
TMEM39B, TSEN15, SNX9, UBE2B, ARHGEF18, REX1BD, POLR3K, CD36, NSF, GADD45GIP1, TECR, TCF25, RUBCNL, DNAJB12, DMRT2, ENTPD4, ZNF565, MAGI3, SLC50A1, CYBB, XPO6, DHRS1, GABPB2, PSMD3, WDR82,
MAPK6, ZC3H13, NDUFAF7, RTBDN, RPL5, CHD1, ACP1, TASOR, RNF34, SDHAF1, PRSS54, SPTLC3, TRIM33, GTSF1L, CSNK1G2, SELENOK, PPP4R3B, SPAG9, TATDN2, BCR, EIF2AK4, HSPD1, PDIA4, SNRNP25, CPT1A,
CCER1, RIOK3, RAP2A, DENR, MSN, PDIA3, MCM7, MTMR6, IP6K1, TOMM70, MAP3K1, TECRL, CHID1, STN1, H2BW2, DNASE1, CCDC157, CSE1L, DYNLRB1, AP5M1, MFNG, GTF2F1, EMC3, RPA2, RPLP2,
ERP29, ALAS1, BUD23, DYDC2, KBTBD2, HSPBP1, NUCB2, ARL14EP, EP400, NANS, EIF2AK1, PUM3, ZMIZ1, ATOSA, KHNYN, TRIM14, TSLIG2, EIF5A, BABAM2, AS3MT, USP5, ECE1, CMKLR1, NDUFA10, GLB1,
KIRREL2, ZNF300, WDR70, GHITM, EXOC3, C8orf33, GNAQ, CAB39, ATP5MG, ARPP19, SLC9A6, RHNO1, FLOT2, GON7, MAP2K6, GLUD2, RMDN3, PRPF19, DGCR6, RAP2B, SYK, SSR1, UNC119, LEMD2, IVNS1ABP,
BTK, CISD1, HSP90AA1, CCNG1, IQSEC1, FAM13B, FSCB, GCSH, PGD, NCOA3, CPSF3, CTSZ, NFIL3, RPS6KA1, USP47, IGFBP7, OSBPL8, PRAF2, C6orf62, WASF1, HACD2, RPA3, DCTN6, ITGAE, NUP210L,
NGRN, RAB8A, CHPF2, ARFGEF1, PNOC, FCN1, SLC29A3, UBA1, NCOA1, SAP18, FAM174C, DCBLD1, RAB2B, YPEL1, RPS27A, PPRC1, TCEAL4, RAP2C, TMEM123, SUGP2, PCNP, SINHCAF, MCUB, PRKCH, RGS2,
SPINT2, JMJD6, STK10, ZNF28, TPR, RPL27A, CDK9, SF3A1, FKBP4, REEP4, ZNF75A, RPL8, KPNA2, AGPAT1, RPS29, MAP7D1, REEP3, PSMB5, CHD8, PAPOLA, UBA5, HNRNPM, SHISAL2B, SCYL1, COX7A2L,
TSC22D4, ENOSF1, NEDD1, MAN2B2, MCCC1, ALDH2, ARL5A, TRIB1, NBEAL2, UNC13A, KCTD5, TUBA1A, NUP205, PIGC, PSMB6, WDR48, PSMD7, SPPL2A, SETD3, MAGOH, NRBP1, TALDO1, SLC30A1, ADAMTSL4, INTS10,
HPRT1, PSMD14, PLSCR1, MAPKBP1, DMTN, APEX1, CLEC18C, PFDN2, PLEKHB2, DECR2, ARID4B, RFTN2, CCDC88A, TRIP12, RUSC1, ARL8B, UPK3B, CGAS, SHISA3, GIT2, PTPN9, PIGT, ZNF83, ZNF410, PCMT1,
PILRA, GTF2B, ATP6V0E1, EAF2, VAPB, PER1, ZMYM3, HLA-DPB1, OAS1, RRM1, AKTIP, WIPI2, PES1, DNAJC2, TTC19, SRP68, PPIE, PKN1, IQGAP3, UBE2D2, NAPA, PIGG, RNF10, NOPCHAP1, OGFR,
CDKN1B, ZXDC, GBP7, CALM3, MTHFD1, RERE, XRCC5, RNF216, NUDCD1, PNKD, ISL2, DNAJC1, RALB, ARHGAP9, MRPL9, MID1IP1, SLF2, GABRR2, TLK1, BAZ1A, RBM17, ZRANB1, FYRD1, IFI44L, HERC1,
RNF138, MAP3K11, MMP24, R3HDM1, PTDSS1, FRG1, VPS51, FNTA, CD2AP, SERPINB6, AEBP2, ARK2C, PRRC1, LTBR, CD53, GLRX, PSMA1, NSMCE3, PAFAH1B3, SYN1, PPA2, LARP7, MXRA7, CYCS, ANXA5,
AREL1, NIFK, TCERG1, ATG4D, BIRC6, ENPP4, ZNF444, RAB7A, PLEKHG5, CSNK2A2, TEPSIN, QDPR, ATPAF1, SNX17, ATP5MK, TM9SF1, POLG, PINK1, HOXB2, CIDEB, MAN2A1, PDE12, PPP3CB, FERMT3, PMP22,
SCN10A, GGCT, CNTNAP1, SUMF2, JAML, NRK, ECI2, MRPS31, RCOR1, HTR6, ZNF230, RRBP1, PPM1G, LMTK3, HYOU1, RRP1, NDUFV2, SNAP29, SNX27, KDM7A, RNF44, ATRNL1, ADI1, MRPS33, ARPC1A,
ILKAP, RPAIN, NDUFA9, PREX1, BEX4, SERP1, BAZ2A, ICE2, MAB21L4, AKAP8, TOR1AIP2, NDUFA11, POLR3H, RERG, SSB, RHCE, NDUFS1, DCP2, RPS16, ZBTB35, INO80B, HECA, EPHB4, MAP4, COPS7A
